ZG 63
Homo sapiens, Probes & Drugs

Targets (16):
- GABRA1 (gamma-aminobutyric acid type A receptor subunit alpha1): biochemical pActivity 7.76
- GABRA2 (gamma-aminobutyric acid type A receptor subunit alpha2): biochemical pActivity 7.67
- GABRA3 (gamma-aminobutyric acid type A receptor subunit alpha3): biochemical pActivity 8.59
- GABRA4 (gamma-aminobutyric acid type A receptor subunit alpha4): biochemical pActivity 8.02
- GABRA5 (gamma-aminobutyric acid type A receptor subunit alpha5): biochemical pActivity 8.59
- GABRA6 (gamma-aminobutyric acid type A receptor subunit alpha6): biochemical pActivity 8.09
- GABRB1 (gamma-aminobutyric acid type A receptor subunit beta1): biochemical pActivity 8.59
- GABRB2 (gamma-aminobutyric acid type A receptor subunit beta2): biochemical pActivity 8.59
- GABRB3 (gamma-aminobutyric acid type A receptor subunit beta3): biochemical pActivity 7.67
- GABRD (gamma-aminobutyric acid type A receptor subunit delta): biochemical pActivity 8.59
- GABRE (gamma-aminobutyric acid type A receptor subunit epsilon): biochemical pActivity 8.59
- GABRG1 (gamma-aminobutyric acid type A receptor subunit gamma1): biochemical pActivity 8.59
- GABRG2 (gamma-aminobutyric acid type A receptor subunit gamma2): biochemical pActivity 7.67
- GABRG3 (gamma-aminobutyric acid type A receptor subunit gamma3): biochemical pActivity 8.59
- GABRP (gamma-aminobutyric acid type A receptor subunit pi): biochemical pActivity 8.59
- GABRQ (gamma-aminobutyric acid type A receptor subunit theta): biochemical pActivity 8.59
